Pathway: mitochondrial complex II deficiency pathway
Species: Homo sapiens
Database: Rat Genome Database Pathway Ontology annotations
Description: A condition resulting from alterations in the electron transport chain metabolic pathway involving the succinate dehydrogenase complex II.
Identifier: PW:0001814
Synonyms: isolated mitochondrial respiratory chain complex II deficiency pathway; isolated succinate-coenzyme Q reductase deficiency pathway; isolated succinate-CoQ reductase deficiency pathway; isolated succinate-ubiquinone reductase deficiency pathway
Parent terms: is a mitochondrial disease pathway
Evidence codes: EXP inferred from experiment

Genes annotated directly: EXP from SMPDB (21):
ACO2, CS, DLAT, DLD, DLST, FH, IDH3A, IDH3B, IDH3G, MDH2, MPC1, OGDH, PC, PDHA1, PDHB, SDHA, SDHB, SDHC, SDHD, SUCLG1, SUCLG2
